# sulfite oxidase deficiency due to molybdenum cofactor deficiency type C

Organism: Homo sapiens
Source: GenCC gene-disease validity submissions

Genes (1):
- GPHN (gephyrin): moderate (autosomal recessive, Ambry Genetics); moderate (autosomal recessive, ClinGen) PMID:9812897 PMID:11095995; strong (autosomal recessive, Labcorp Genetics (formerly Invitae)) PMID:9812897 PMID:11095995; moderate (autosomal recessive, G2P) PMID:11095995 PMID:22040219; 2 more

Identifier: MONDO:0014212
